Transcription factor: Nfxl1 (nuclear transcription factor, X-box binding-like 1)
Species: Mus musculus
Database: DoRothEA, low-confidence levels D and E
Confidence scale: A (highest, curated) to E (lowest, predicted from motifs or co-expression)

Confidence E, positive mode of regulation (472):
2310057M21Rik, 3110001I22Rik, 4933427D14Rik, Aasdh, Abitram, Acap2, Acbd3, Actl6a, Actr8, Aftph, Aggf1, Akap10, Alg10, Anapc1, Ankib1, Ankrd17, Ankrd28, Ap4e1, Appbp2, Aqr, Arfgef1, Arfip1, Arid4b, Ark2n, Arl1,
Armh3, Arxes1, Arxes2, Ascc3, Atad5, Atp9b, Avl9, BC048403, BC055324, Bdp1, Birc6, Blzf1, Bms1, Bod1l, Brap, Bub3, Caap1, Cad, Cand1, Caprin1, Casp8ap2, Ccar1, Ccne2, Ccnt2, Ccp110,
Cdc40, Cdk12, Cdk13, Cdk8, Cenpl, Cep70, Cep76, Cep97, Cept1, Chd9, Chtop, Cisd2, Clcc1, Cnot1, Cnot10, Cnot6, Cog3, Cog5, Cog6, Coil, Copb1, Copb2, Cops5, Cpox, Crnkl1,
Csnk1g3, Ctcf, Dcaf12, Dcaf17, Dcaf7, Dclre1c, Ddx46, Dhx15, Dhx29, Dis3, Dlg1, Dna2, Dnajb11, Dnajc10, Dnajc16, Dnajc2, Dpagt1, Dr1, Edem1, Edem3, Edrf1, Eed, Efcab7, Efl1, Eif2ak3,
Enoph1, Epg5, Epm2aip1, Ercc6, Ercc8, Ergic2, Ero1b, Esco1, Esf1, Exosc1, Exosc3, Eya3, Fam114a2, Fam120b, Fam135a, Fancm, Fbxo16, Fbxo38, Fkbp14, Fndc3b, Fsaf1, G2e3, Galk2, Gapvd1, Gcc2,
Gfm2, Gfpt1, Gigyf2, Git2, Gmcl1, Gmppa, Gopc, Gorab, Gorasp2, Gpatch11, Gpr180, Gprasp3, Gstcd, Gtf2e1, Gtf2h1, Gtf3c3, Guf1, Harbi1, Haus6, Heatr5a, Heatr5b, Hps3, Hsf2, Hspa13, Hspa14,
Ibtk, Ide, Ift74, Incenp, Ints10, Ints13, Ints2, Ints4, Ints6, Ints8, Iqcb1, Iqch, Ireb2, Irf2, Kdm1a, Kdm5a, Kdm5b, Klhl8, Knop1, Krit1, L2hgdh, Larp1b, Lcorl, Ldah, Lin9,
Lmbrd2, Ltn1, Lysmd3, Lyst, Magohb, Manea, Mat2b, Mblac2, Mcm8, Mcm9, Med23, Memo1, Metap1, Mfn1, Mga, Micu2, Mios, Mis12, Mis18bp1, Mlh3, Mllt10, Mms22l, Mon2, Mphosph9, Mrpl3,
Mrpl42, Mrps22, Mrs2, Msh6, Msto1, Mtap, Mtbp, Mtdh, Mtfr1, Mtmr4, Mtrex, N4bp2, Naa16, Naa35, Nars2, Ncapd3, Ncbp1, Ndc1, Nedd1, Nek4, Nemf, Nf1, Nfya, Nif3l1, Nipbl,
Nme6, Nol11, Npat, Nrdc, Nsmaf, Nsun3, Nudt5, Nup155, Nup160, Nup205, Nup37, Nup88, Nvl, Oip5, Orc2, Orc5, Osbp, Ostc, Otud6b, Oxr1, Palb2, Parg, Paxip1, Pdia4, Pds5a,
Pex1, Pgm3, Phf20l1, Phf6, Pibf1, Pigm, Pkn2, Plrg1, Poc5, Polh, Polr3a, Ppat, Pphln1, Ppp4r3a, Prkci, Prmt3, Prpf18, Prpf40a, Prrc1, Psmc6, Ptcd3, Pus7, Pus7l, Qser1, R3hcc1l,
Rab1a, Rab3gap2, Rad18, Ralgapb, Rasa1, Rbbp4, Rbl1, Rbm26, Rbm41, Rchy1, Rfc1, Rfc4, Rfwd3, Rfx7, Riox2, Rmi1, Rnf111, Rnf8, Rpap2, Rpap3, Rps6ka6, Rsbn1l, Rspry1, Ruvbl1, Rwdd2a,
Sacm1l, Sar1b, Sart3, Sass6, Sbno1, Scfd1, Scyl3, Sec22b, Sec23ip, Sec24d, Sec31a, Sec63, Senp1, Serac1, Serp1, Setdb1, Setdb2, Setx, Skic3, Slc10a7, Slc25a40, Slc30a5, Slc30a6, Slc30a7, Slc33a1,
Slc38a9, Slc39a10, Slc4a1ap, Slf1, Sltm, Smarcad1, Smc2, Smc3, Snapc3, Snrnp48, Snx13, Snx14, Snx5, Sp3, Spcs2, Spdl1, Spg11, Spice1, Sprtn, Srp54a, Srp54b, Srp54c, Srpra, Ss18, Ssr1,
Stam, Stam2, Stambp, Stt3a, Stt3b, Stx17, Stxbp3, Suco, Suds3, Supt20, Suv39h2, Suz12, Synj1, Synrg, Taf1a, Taf2, Tasor, Tbc1d31, Tbc1d8b, Tbl2, Tcf20, Tdp1, Tex10, Tgds, Thoc2,
Thumpd3, Timeless, Timm10b, Tmco1, Tmed2, Tmem106b, Tmem131, Tmem161b, Tmem167, Tmem214, Tmem260, Tmem39a, Tmem68, Tmem87b, Tmf1, Tmx3, Togaram1, Topbp1, Tpp2, Trappc11, Trappc8, Trim23, Trim27, Trip11, Trnt1,
Trpm7, Trrap, Ttc13, Ttc27, Ttc9c, Tti2, Ttll4, Tubgcp4, Tvp23b, Uba3, Uba5, Ube2o, Ube4a, Ubxn4, Uchl5, Ufm1, Uggt1, Uhrf2, Uso1, Usp15, Usp28, Usp33, Usp45, Usp48, Usp8,
Utp18, Vrk2, Washc4, Wdfy1, Wdr12, Wdr36, Wdr41, Wdr89, Wrnip1, Xpo4, Xpo7, Xpot, Zbtb35, Zbtb44, Zc3h14, Zc3h8, Zc3hav1l, Zcchc4, Zcchc7, Zdhhc20, Zfp148, Zfp292, Zfp318, Zfp458, Zfp459,
Zfp59, Zfp60, Zfp607a, Zfp607b, Zfp62, Zfp623, Zfp626, Zfp644, Zfp712, Zfp729a, Zfp729b, Zfp748, Zfp759, Zfp850, Zfp957, Zfx, Zmym1, Zmym4, Znhit6, Zranb3, Zw10, Zzz3
